GO term: negative regulation of triglyceride biosynthetic process
Species: Homo sapiens
Database: Gene Ontology annotations
Description: Any process that decreases the rate, frequency, or extent of triglyceride biosynthesis. Triglyceride biosynthesis is the collection of chemical reactions and pathways resulting in the formation of triglyceride, any triester of glycerol.
Identifier: GO:0010868
Synonyms: negative regulation of triacylglycerol biosynthetic process
Parent terms: is a regulation of triglyceride biosynthetic process; is a negative regulation of lipid biosynthetic process; is a negative regulation of triglyceride metabolic process
Regulates: negatively regulates triglyceride biosynthetic process
Aspect: biological process
Evidence codes: IDA direct assay; IEA electronic annotation; ISS sequence or structural similarity

Genes annotated directly (6):
- FBXW7 (F-box and WD repeat domain containing 7): involved in, ISS
- MIR30C1 (microRNA 30c-1): acts upstream of, IDA (occurs in liver) PMID:23749231
- MIR548P (microRNA 548p): involved in, IDA (occurs in hepatocyte) PMID:28336556
- SIK1 (salt inducible kinase 1): involved in, ISS; IEA
- SIRT1 (sirtuin 1): involved in, IDA PMID:29765047
- TMX1 (thioredoxin related transmembrane protein 1): involved in, IDA PMID:37648867
